Set: GASTRIC CANCER, INTESTINAL
Species: Homo sapiens
Database: Enrichr library DisGeNET
Set type: genes associated with a disease
Resource: https://www.disgenet.org

Genes (27):
- MIR25 (microRNA 25)
- SLC12A9 (solute carrier family 12 member 9)
- MCM7 (minichromosome maintenance complex component 7)
- TLR4 (toll like receptor 4)
- GSTK1 (glutathione S-transferase kappa 1)
- TP73 (tumor protein p73)
- PSCA (prostate stem cell antigen)
- IL1B (interleukin 1 beta)
- PPIG (peptidylprolyl isomerase G)
- KRAS (KRas proto-oncogene, GTPase)
- EZH2 (enhancer of zeste 2 polycomb repressive complex 2 subunit)
- IRF1 (interferon regulatory factor 1)
- ARHGAP24 (Rho GTPase activating protein 24)
- GSTM1 (glutathione S-transferase mu 1)
- ABO (ABO, alpha 1-3-N-acetylgalactosaminyltransferase and alpha 1-3-galactosyltransferase)
- COL1A2 (collagen type I alpha 2 chain)
- MUTYH (mutY DNA glycosylase)
- HPGDS (hematopoietic prostaglandin D synthase)
- ERBB2 (erb-b2 receptor tyrosine kinase 2)
- TP53 (tumor protein p53)
- CYP1A1 (cytochrome P450 family 1 subfamily A member 1)
- CDKN1A (cyclin dependent kinase inhibitor 1A)
- SLCO6A1 (solute carrier organic anion transporter family member 6A1)
- APC (APC regulator of Wnt signaling pathway)
- CYP4F3 (cytochrome P450 family 4 subfamily F member 3)
- CASP10 (caspase 10)
- WNT2 (Wnt family member 2)
